# ZNF625 (zinc finger protein 625)

Organism: Homo sapiens
Source: ChEA3 tissue library, brain
Content: genes co-expressed with the factor in samples of this tissue

Co-expressed genes (300):
CTC-359D24.3, ARID2, DUX4L34, TCF23, OR7C2, TTC39C, TRA2A, MARCKSL1P2, STRN3, RPL21, IGKV1OR10-1, FBXW12, RP11-83A24.1, HELLS, EXOSC8, ZNF736P10Y, LSM5, RP11-570J4.2, CEP95, AMD1P4, CIROZ, RHOH, RP1-76C18.1, TRIM59, FTHL17,
SLC15A1, HMGN1P26, CHRNB4, RP5-947P14.2, GEN1, SCIN, CD300LD, TP53, BRIP1, TMEM236, SLC30A7, CH17-264B6.3, SKIDA1, ZP3, LBR, ZIM3, SINHCAF, CENPK, PSMA3, CA6, ZNF101, SNRPGP9, NPM1, PAX6, H3P6,
SRSF10, ZNF22, HTN3, KCNA7, KLRK1, CKS2, HCAR1, RP11-9D8.1, H2AZ1, ANKLE1, HMGB1, HMGB2, LSM12, MRPL42, RP11-643G16.4, RPS20P15, ATXN3L, NUGGC, RPS15A, MOGAT3, SACK1F, GCNT3, UBE2Q2P2, RNF125, NCMAP,
MIXL1, ANKRD10, ZNF556, SNRPE, KRT18P25, PRORSD1P, PTBP2, TCF7L1, PLIN5, ERCC4, SLC34A2, RPL7P8, TNFAIP8, TMPRSS11B, IFT74, IAH1, SLC5A1, RP11-515E23.1, CLN3, SULT1C2, SRSF3, NHLRC4, SET, TMEM209, ZNF232,
TNFRSF9, CRLF3, FANCD2, GNL3, ZSWIM1, CNOT9, MTHFD2P1, TBL1XR1, MAD2L1, CRX, RP11-275A14.1, SLC3A1, SLC5A8, USHBP1, ZNF702P, EYA3, RBFA, PRDM5, CTRC, PDE11A, ATP5PBP3, MTND1P30, TOR1AIP2, CPN2, MTF2,
MTCYBP10, AC004866.1, VENTXP4, CLEC3A, ZNF286A, GIPR, RP11-338I24.1, NECTIN4, ACVR2A, C1orf174, CA1, PTGIR, SLC22A25, MINDY4, MTPAP, CRYGGP, RP1-197O17.3, RP4-813F11.3, IGHVII-43-1D, RP11-324E6.4, DNM1P49, AB019438.66, CT47A10, CT47A2, CT47A3,
CT47A4, CT47A5, CT47A8, CT47A9, PGBD4P6, BIRC5, RBMY2EP, RP11-541G7.4, RP11-529O20.2, B4GALNT2P1, RP11-598F17.2, TRDJ1, USP9YP22, MTCYBP8, MTND2P22, RP11-134N8.2, MTND4LP31, IGLVVI-22-1, RP11-552E4.4, RP11-268G12.2, WTAP, MTND4LP21, RPL7AP13, AC006445.1, GS1-466O4.2,
AC005626.3, TRIM60P10Y, RP5-1004I9.2, RP11-643A5.1, RPS28P8, IGLJ4, IGLV3-7, RP11-73B2.3, CTD-2358C21.2, IGHVIII-5-2, RP11-700E23.3, GU182357.5, CH17-60O17.6, RP1-197J16.2, RP11-428G5.4, RP11-390C19.1, IGHVIII-47-1, RP13-34L8.8, RP11-373F14.2, RBMY2AP, AC078974.2, CDY8P, MTND3P20, IGKV2-36, RP11-147B8.3,
HSFY7P, HSFY8P, RP11-373F14.1, IGKV2-14, CDY2B, ZYXP1, RPL37P21, IGKV2-4, CST2P1, RP11-651H2.1, RBMY2CP, RBMY2DP, GU182338.2, RP11-429G17.2, GS1-388B5.8, RP4-655L22.5, TSPY16P, KRT18P53, RP1-300I2.3, GU182360.3, RP11-1437A8.2, RP11-56L13.6, IGHD2OR15-2A, IGHD2OR15-2B, OR1M4P,
IGLV3-30, AC005042.1, AC006499.9, AC008622.1, AC010518.2, AC011380.1, AC012363.1, AC016734.1, AC022210.1, AC026449.1, AC055866.1, AC063956.1, AC063956.2, AC069499.1, AC073130.2, AC098784.1, AC104581.1, AC105009.1, AL135842.1, AL138751.1, AL158839.1, AL162426.1, AL356135.1, AP001888.1, CH17-184J24.5,
CR759815.1, CR847794.1, CT476828.15, CT476828.7, CT476828.8, GU182339.12, GU182339.6, GU182343.5, GU182347.12, GU182352.6, GU182354.3, GU182354.5, GU182358.3, IGHD1-1, IGHD1-14, IGHD1-20, IGHD1-26, IGHD1-7, IGHD1OR15-1A, IGHD1OR15-1B, IGHD2-15, IGHD2-2, IGHD2-21, IGHD2-8, IGHD3-16,
IGHD3-22, IGHD3-3, IGHD3-9, IGHD4-11, IGHD4-17, IGHD4-23, IGHD4-4, IGHD4OR15-4A, IGHD4OR15-4B, IGHD5-12, IGHD5-18, IGHD5-24, IGHD5-5, IGHD5OR15-5A, IGHD5OR15-5B, IGHD6-13, IGHD6-19, IGHD6-25, IGHD6-6, IGHD7-27, IGHVIII-22-2, MICG, NMTRS-TGA3-1, RP1-66C13.2, RP11-145M9.2
